microRNA set: positive regulation of phagocytosis
Species: Homo sapiens
Database: miEAA, miRPathDB GO Biological process mature

microRNAs (1):
- hsa-miR-124-3p
